Organism: Mus musculus
Source: Gene Ontology annotations
Aspect: biological process
Evidence codes: IBA biological aspect of ancestor; IDA direct assay; IMP mutant phenotype

Genes annotated directly (3):
- Cdc42 (cell division cycle 42): acts upstream of or within, IMP (occurs in neurecto-epithelial cell) PMID:16892058
- Ezr (ezrin): acts upstream of or within, IMP (occurs in gut endothelial cell; occurs in midgut) PMID:15177033
- Ooep (oocyte expressed protein): acts upstream of or within, IDA PMID:18191828 | involved in, IBA

Further genes annotated to more specific terms (46):
- Arf4 (ARF GTPase 4)
- Camsap3 (calmodulin regulated spectrin-associated protein family, member 3)
- Cdx2 (caudal type homeobox 2)
- Crb1 (crumbs family member 1, photoreceptor morphogenesis associated)
- Crb2 (crumbs family member 2)
- Crb3 (crumbs family member 3)
- Dlg1 (discs large MAGUK scaffold protein 1)
- Dlg2 (discs large MAGUK scaffold protein 2)
- Dlg3 (discs large MAGUK scaffold protein 3)
- Dlg5 (discs large MAGUK scaffold protein 5)
- Fat1 (FAT atypical cadherin 1)
- Foxf1 (forkhead box F1)
- Foxj1 (forkhead box J1)
- Fscn1 (fascin actin-bundling protein 1)
- Ift20 (intraflagellar transport 20)
- Ilk (integrin linked kinase)
- Lama1 (laminin, alpha 1)
- Lhx2 (LIM homeobox protein 2)
- Llgl1 (LLGL1 scribble cell polarity complex component)
- Lrrc7 (leucine rich repeat containing 7)
- Mark2 (MAP/microtubule affinity regulating kinase 2)
- Msn (moesin)
- Mtcl1 (microtubule crosslinking factor 1)
- Myo9a (myosin IXa)
- Nherf1 (NHERF family PDZ scaffold protein 1)
- Ophn1 (oligophrenin 1)
- Pals1 (protein associated with LIN7 1, MAGUK family member)
- Pard3 (par-3 family cell polarity regulator)
- Pard3b (par-3 family cell polarity regulator beta)
- Pard6a (par-6 family cell polarity regulator alpha)
- Patj (PATJ, crumbs cell polarity complex component)
- Pdcd6ip (programmed cell death 6 interacting protein)
- Prickle2 (prickle planar cell polarity protein 2)
- Prkci (protein kinase C, iota)
- Ptk7 (PTK7 protein tyrosine kinase 7)
- Rhoa (ras homolog family member A)
- Scrib (scribbled planar cell polarity)
- Sh3bp1 (SH3-domain binding protein 1)
- Spag6l (sperm associated antigen 6-like)
- Syne4 (spectrin repeat containing, nuclear envelope family member 4)
- Tcf15 (transcription factor 15)
- Ttc8 (tetratricopeptide repeat domain 8)
- Vangl2 (VANGL planar cell polarity 2)
- Wdr1 (WD repeat domain 1)
- Wnt11 (WNT family member 11)
- Wnt5a (WNT family member 5A)

GO term: establishment or maintenance of apical/basal cell polarity
Any cellular process that results in the specification, formation or maintenance polarization of a cell's architecture along its apical/basal axis so that the apical and basal regions of the cell have different membrane, extracellular matrix and sub-membrane cellular components.
Identifier: GO:0035088
Parent terms: is a establishment or maintenance of bipolar cell polarity
Child terms with annotated genes: establishment of apical/basal cell polarity (24); maintenance of apical/basal cell polarity (7); establishment or maintenance of epithelial cell apical/basal polarity (43)
